Organism: Homo sapiens
Source: Enrichr library ChEA 2022
Set type: target genes near binding peaks of a transcription factor in ChIP experiments
Resource: https://maayanlab.cloud/chea3/

Genes (974):
AATF ABCA9 ABCC5 ABCC8 ABHD2 ABHD6 ABR ACAP2 ACTR1A ACTR2 ACTR6 ADAM23 ADAMTS2 ADAMTS3 ADAMTS9 ADAMTSL4 ADARB1 ADD1 ADD2 ADGRA3 ADGRB1 ADGRB2 ADGRB3 ADGRG2 ADGRV1
ADK ADNP ADRA2C AFF1 AFF3 AGAP2 AGBL3 AGFG2 AGPAT4 AGTPBP1 AGTRAP AHCYL1 AJAP1 AKAP11 AKAP7 AKIRIN2 AKT2 ALDOB AMBRA1 ANKFY1 ANKH ANKIB1 ANKRD33B ANO3 ANXA11
AP1AR AP1M1 APBB1IP APMAP APOLD1 APTX AQP2 ARHGAP10 ARHGAP22 ARHGAP31 ARHGAP39 ARHGEF10 ARHGEF28 ARHGEF3 ARHGEF37 ARID5B ARL15 ARL6 ARPC3 ARPC4 ARPC5L ARRDC2 ARSB ASAP1 ASB11
ASIP ASPA ATM ATOH8 ATP10A ATP1A2 ATP2B1 ATP2B2 ATP6V0A2 ATP6V0E1 ATP8A1 ATP8B1 ATP9A AUNIP AXIN2 AXL AZIN2 BAIAP2 BAK1 BANK1 BCAN BCAT1 BCAT2 BCL2L1 BDNF
BLVRA BLZF1 BRINP1 BRK1 BSN BTD BTRC BUB1 C4A CABIN1 CACNA1D CACNA1E CACNA1G CACNA1I CACNA2D3 CACNG6 CADM2 CALY CAMK1D CAMK2A CAMK4 CAMTA1 CAPZB CASD1 CBFA2T2
CBLB CBX5 CCDC122 CCDC13 CCDC181 CCDC30 CCDC33 CCDC51 CCDC74A CCDC88C CCDC92 CCNO CD101 CD8B CDC37L1 CDC40 CDC42BPB CDC42EP3 CDCA7 CDCA8 CDH22 CDKN1A CDKN3 CDON CELF6
CEP104 CEP112 CEP135 CEP350 CEP41 CERS6 CFAP20 CFAP263 CFAP52 CFAP54 CFDP1 CHD4 CHKA CHST1 CHURC1 CIART CILP CINP CLINT1 CLMN CLMP CMTM3 CNIH2 CNOT3 CNTNAP4
COG5 COG7 COL1A1 COL25A1 COL28A1 COPB2 CORO2B CORO7 CPEB1 CRTAC1 CRTC3 CSMD1 CSPP1 CSRNP3 CTXN1 CUBN CYFIP1 CYP46A1 CYP7B1 CYTH1 CYTH3 DAGLA DAGLB DCAF13 DCST1
DCUN1D4 DDC DENND1B DEPDC5 DERL1 DFFB DGKA DGKB DGKI DHRS7B DHX32 DIAPH3 DIP2C DIS3L2 DISC1 DLEC1 DLGAP1 DLGAP4 DMXL2 DNAAF1 DNAAF5 DNAH2 DNAH9 DNAJA1 DNAJB5
DNAJC16 DNAJC25 DNAJC7 DOCK10 DOCK8 DOCK9 DPF1 DPF3 DPH3 DPY19L1 DRC9 DSCC1 DST DUSP6 DUSP8 DYNC1H1 DYNC2H1 DYNC2LI1 DYNLL1 DYNLRB2 DYRK1B E4F1 EDC3 EFCAB11 EFCAB5
EFNA5 EFR3B EIF2B2 EIF4A3 ELAVL1 ELK4 ELMO1 ELMO2 ELP3 EMCN EMILIN2 EML5 EML6 ENC1 ENKUR ENO4 ENOX1 EPG5 EPS8L1 EQTN ERC2 ERG ERGIC1 ERMARD ETNPPL
EVA1C EXD2 EXT1 EXTL1 EXTL2 EYA3 F3 FA2H FAM107A FAM117B FAM13C FAM168A FAM184B FAM204A FANCM FANK1 FARP1 FASTKD1 FAT3 FBN1 FBXL13 FBXL17 FBXL18 FBXL19 FBXO28
FBXO31 FGF2 FGGY FHAD1 FKBP5 FKBP9 FKBPL FNDC3B FNTB FOCAD FOXK2 FOXN4 FOXO3 FRMD4A FRY FSD2 FSIP1 FZD4 GABBR2 GABRA4 GABRB1 GABRB2 GAD1 GADD45G GAL3ST3
GALNT16 GALNT18 GALNT9 GALNTL6 GAR1 GAS7 GCC2 GEMIN7 GFOD1 GFRA1 GHSR GJB6 GLE1 GLI2 GLIS3 GLRA3 GLUD1 GMPR GNAL GNB1 GNPTAB GOT1 GPATCH8 GPD1 GPR107
GPR155 GRAMD1C GRIA1 GRIA2 GRIN2B GRM1 GSG1 GTF2F1 GYG1 H6PD HABP2 HACD3 HCLS1 HDLBP HEATR4 HEXB HHIPL1 HIF3A HMBOX1 HMGN2 HMGXB3 HNF1B HNRNPL HTR4 HTRA1
HYDIN ICAM5 ID1 IFNLR1 IFRD1 IFT122 IFT43 IFT57 IGSF11 IKZF1 IKZF3 IL17D IMPA1 INCA1 ING2 INPP4A INPP5D INTU IP6K2 IPPK IQCH IRAK1BP1 ITGA11 ITGA8 ITGAE
ITPKB ITPR1 ITSN2 JAKMIP2 JAM3 JUNB KALRN KAT6A KAT6B KATNAL2 KCNAB2 KCNG2 KCNJ10 KCNJ3 KCNJ4 KCNJ6 KCNK1 KCNK2 KCNQ1 KCNQ2 KCTD19 KDM5A KHDRBS2 KIDINS220 KIF17
KIF18A KIF1C KIF3B KIF3C KLF13 KLF15 KLF2 KLHL2 KLHL29 KLHL3 KPNB1 KRT26 LAMA2 LAMB2 LAMC1 LDLRAD3 LEKR1 LETM1 LHX4 LIMCH1 LIMD2 LINGO3 LMAN2 LMO7 LMOD1
LONRF2 LOXHD1 LPIN1 LPP LRGUK LRIG1 LRP1B LRRC39 LRRC46 LRRC49 LRRC55 LRRC56 LRRC61 LRRC7 LRRC73 LRRIQ1 LRRTM3 LRSAM1 LSM10 LSM11 LSM6 LSS LUZP1 LYST LZTFL1
MACF1 MAD1L1 MADD MAFG MAFK MAGI2 MAN1C1 MAP1A MAP1B MAP1LC3B MAP3K5 MAP3K8 MAP4 MAP4K2 MAP4K3 MAP6 MAP9 MAPK4 MAPK8IP1 MAPKAP1 MAPT MAST3 MAST4 MATN2 MBLAC2
MCTP1 MED15 MED9 MEF2D MEGF10 MEGF9 MEI1 MEIG1 METTL24 MFSD2A MGST2 MIB2 MICAL1 MICAL2 MICU1 MKNK2 MKS1 MMRN1 MNAT1 MOK MPPED1 MRPL10 MSI2 MSRA MT2A
MTCL2 MTDH MTG2 MTR MTUS2 MXD4 MYBPC1 MYBPH MYG1 MYO18B MYRIP MYT1L MZF1 NAA40 NALCN NAPEPLD NAT14 NAV2 NBAS NCDN NCKAP5 NCOA1 NCOA5 NCOR2 NDRG2
NDST3 NEDD4L NEDD9 NEGR1 NEK2 NEK7 NELL1 NELL2 NF2 NFKB1 NFKBIA NGF NINJ2 NIPBL NLE1 NLRC5 NMNAT2 NOL4 NOTCH4 NPFFR2 NPHP1 NPLOC4 NPSR1 NR2F2 NRL
NSMAF NSRP1 NT5C2 NUCB2 NUDT9 NUP155 NUP188 NUP54 NXN NYAP2 NYX OBSCN OPN4 OPRD1 OPTN OSBP2 OSCP1 OSTC OTUB1 OTUD3 OTUD7A OXNAD1 OXR1 P2RX1 P4HA2
PALLD PALM PAMR1 PAQR8 PARD3 PARD3B PARVA PARVB PARVG PBX4 PCDH1 PCDHAC1 PCYT1A PDE4A PDE5A PDGFB PDXK PDZD2 PDZRN4 PEBP1 PER1 PER2 PFKFB2 PGBD5 PHACTR3
PHF12 PHKB PHYHD1 PI4KA PIGP PIK3R4 PIP5K1B PISD PKD1L3 PKIG PKN1 PLA2G4A PLA2G6 PLCL1 PLEKHA7 PLEKHG1 PLEKHG5 PLEKHH2 PLGRKT PLIN4 PMM1 PNKD PNMA1 POFUT2 POLD3
POLR3B POP1 POP5 POR POU2F1 PPARA PPIG PPL PPM1E PPM1H PPM1M PPP1CC PPP1R16B PPP2R2C PPP3CA PPTC7 PRDM11 PRDM2 PRDM4 PRDM5 PRKAG1 PRKAR1A PRKAR2B PRKCA PRKCI
PRKCSH PRMT1 PRODH PROKR2 PRPF18 PRTFDC1 PSMA6 PTCHD4 PTK2B PTPN1 PTPN11 PTPN3 PTPN4 PTPRF PTPRJ PTPRR PUM1 R3HCC1L RAB11FIP2 RAB27B RAB31 RABGAP1L RACGAP1 RAD51C RALA
RALGAPA2 RANBP10 RANBP2 RAP2A RAPGEF2 RAPGEF4 RBFOX1 RBFOX2 RBL1 RBM20 RBM26 RCAN2 RERE RFX1 RGP1 RHBDD2 RHBDL3 RHOD RIMBP2 RIMS2 RIN3 RIOK2 RLF RNF126 RNF144B
RNF187 RNF31 RNLS ROR1 RPH3AL RPL27 RPL32 RPRML RPS14 RPS6KA5 RPS6KC1 RRP1 RTF1 RTN3 RUNDC1 SALL2 SARAF SARDH SAXO2 SAXO4 SAXO6 SBNO1 SCFD1 SCFD2 SCMH1
SCN3B SDCBP SDCCAG8 SDE2 SDK1 SDK2 SDR9C7 SEC14L1 SEMA5A SESN1 SETD2 SEZ6L SF3B5 SFSWAP SGSM1 SGSM2 SH2D3C SH2D5 SH2D6 SH3BP5 SH3RF1 SHANK1 SHANK2 SHISA6 SHISA7
SHROOM2 SIAE SIK3 SIPA1L1 SIPA1L3 SLC16A7 SLC17A7 SLC22A23 SLC24A2 SLC24A4 SLC25A25 SLC25A4 SLC26A4 SLC28A3 SLC2A13 SLC35B4 SLC44A5 SLC51A SLC5A4 SLC6A19 SLC7A11 SLC7A14 SLC7A5 SLC9A9 SLCO2A1
SLIT1 SLIT3 SMAD7 SMARCA2 SMARCA4 SMARCAL1 SMARCD1 SMARCD2 SMC5 SMG1 SMOX SMYD2 SNX9 SORBS2 SORT1 SP2 SPATA6 SPCS2 SPICE1 SPIDR SPIRE1 SPON1 SPRED1 SPRED2 SPTB
SPX SRGAP3 SRSF7 SS18 SSBP4 ST3GAL3 ST3GAL5 ST6GALNAC3 ST7 ST8SIA5 STAR STK11IP STK39 STOX2 STX2 STX6 SULF2 SULT1A1 SULT2A1 SUPT6H SUPV3L1 SUSD6 SV2B SYBU SYN2
SYN3 SYNM SYNPO SYT1 SYT16 SYT5 SYT7 TAF6 TANC1 TBC1D10A TBC1D15 TBC1D22A TBC1D31 TBC1D5 TBCCD1 TBCEL TBP TCF4 TENM2 TENM4 TESC TGFBR3 TGM2 THSD7B TIMM13
TIMP3 TINAGL1 TMBIM1 TMC2 TMEM138 TMEM17 TMEM185B TMEM39A TMEM59L TMPRSS6 TMX4 TNIK TNRC18 TNS1 TNS2 TNXB TOP1MT TP73 TPRG1L TPST2 TRAF3IP2 TRIM2 TRIM33 TRIM36 TRIM37
TRIO TRIT1 TRPC4 TRPM1 TRPM2 TRPM3 TSNAX TSNAXIP1 TSPAN11 TSPAN5 TTC17 TTC19 TTC21B TTC23 TTC27 TTC28 TTC3 TTC7B TTLL13 TTLL5 TUSC3 TWF2 TXK TXLNB TXNDC17
UBASH3B UBE2D3 UBE2O UBN2 UBP1 UBR5 UBXN6 USP2 USP24 USP30 USP36 USP39 USP54 UTP20 UXS1 VAV2 VAV3 VCL WDFY1 WDR11 WDR13 WDR25 WDR31 WDR90 WDR91
WFDC3 WIPF3 WNK2 WTAP XPO6 XPR1 XRCC1 XXYLT1 YARS2 YBX3 YEATS2 YWHAZ ZBTB16 ZBTB7A ZC2HC1C ZC3H3 ZC3H7B ZFAND3 ZFAT ZFP36 ZMIZ1 ZMYND8 ZNF740 ZSWIM3

Gene set: NR3C2 34362910 ChIP-Seq WistarRat Hippocampus Stress
Study: PMID:34362910
